craniosynostosis 7
Homo sapiens, GenCC gene-disease validity submissions

Identifier: MONDO:0044315

Genes (1):
- SMAD6 (SMAD family member 6): moderate (autosomal dominant, Ambry Genetics); limited (unknown, Labcorp Genetics (formerly Invitae)) PMID:10655064 PMID:27606499; strong (autosomal dominant, PanelApp Australia) PMID:22275001 PMID:27606499; limited (autosomal dominant, G2P) PMID:27606499 PMID:28808027
